KRT84 (Homo sapiens): relations recorded in MSigDB transcription factor motif sets

KRT84 has its expression controlled by ALX1; BPTF; FOXF2; FOXJ1; FOXJ2; FOXL1; PAX2; TRAF4; ZHX2.